Curated Gene Ontology annotations of one organism
Evidence codes: IDA direct assay; IEP expression pattern; ISS sequence or structural similarity

vacuole (cellular component, GO:0005773)
- C0HK49 (Defensin NsD7): located in, ISS

(E)-beta-ocimene synthase activity (molecular function, GO:0034768)
- CIN (1,8-cineol synthase, chloroplastic): enables, IDA PMID:17611797

1,8-cineole synthase activity (molecular function, GO:0102313)
- CIN: enables, IDA PMID:17611797

myrcene synthase activity (molecular function, GO:0050551)
- CIN: enables, IDA PMID:17611797

phosphatidic acid binding (molecular function, GO:0070300)
- C0HK49: enables, IDA PMID:27647905

sabinene synthase activity (molecular function, GO:0080015)
- CIN: enables, IDA PMID:17611797

alpha-pinene biosynthetic process (biological process, GO:0046248)
- CIN: involved in, IDA PMID:17611797

circadian rhythm (biological process, GO:0007623)
- CIN: involved in, IEP PMID:17611797

green leaf volatile biosynthetic process (biological process, GO:0010597)
- CIN: involved in, IDA PMID:17611797

limonene biosynthetic process (biological process, GO:0046250)
- CIN: involved in, IDA PMID:17611797

monoterpene biosynthetic process (biological process, GO:0043693)
- CIN: involved in, IDA PMID:17611797

Organism: Nicotiana suaveolens
